# kinesin complex

Organism: Arabidopsis thaliana
Source: Gene Ontology annotations
Aspect: cellular component
Evidence codes: IBA biological aspect of ancestor; ISS sequence or structural similarity

Any complex that includes a dimer of molecules from the kinesin superfamily, a group of related proteins that contain an extended region of predicted alpha-helical coiled coil in the main chain that likely produces dimerization. The native complexes of several kinesin family members have also been shown to contain additional peptides, often designated light chains as all of the noncatalytic subunits that are currently known are smaller than the chain that contains the motor unit. Kinesin complexes generally possess a force-generating enzymatic activity, or motor, which converts the free energy of the gamma phosphate bond of ATP into mechanical work.

Genes annotated directly (1):
- ATK2 (kinesin 2): part of, IBA; ISS PMID:8492804

Genes annotated directly: part of, IBA (25):
- PAKRP1 (phragmoplast-associated kinesin-related protein 1)
- ATK5 (kinesin 5)
- AT4G14330 (P-loop containing nucleoside triphosphate hydrolases superfamily protein)
- AT5G23910 (ATP binding microtubule motor family protein)
- ARK2 (armadillo repeat kinesin 2)
- AT5G02370 (ATP binding microtubule motor family protein)
- AT5G27550 (P-loop containing nucleoside triphosphate hydrolases superfamily protein)
- AT3G12020 (P-loop containing nucleoside triphosphate hydrolases superfamily protein)
- AT3G20150 (Kinesin motor family protein)
- AT1G18550 (ATP binding microtubule motor family protein)
- AT5G27950 (P-loop containing nucleoside triphosphate hydrolases superfamily protein)
- ATK3 (kinesin 3)
- ARK3 (armadillo repeat kinesin 3)
- KINESIN-12B (phragmoplast-associated kinesin-related protein)
- AT5G06670 (P-loop containing nucleoside triphosphate hydrolases superfamily protein)
- AT1G20060 (ATP binding microtubule motor family protein)
- AT1G55550 (P-loop containing nucleoside triphosphate hydrolases superfamily protein)
- AT3G49650 (P-loop containing nucleoside triphosphate hydrolases superfamily protein)
- MRH2 (Armadillo/beta-catenin repeat family protein / kinesin motor family protein)
- ATK1 (kinesin 1)
- AT3G63480 (ATP binding microtubule motor family protein)
- ZWI (kinesin-like calmodulin-binding protein (ZWICHEL))
- AT4G39050 (Kinesin motor family protein)
- AT1G21730 (P-loop containing nucleoside triphosphate hydrolases superfamily protein)
- AT2G21380 (Kinesin motor family protein)

Identifier: GO:0005871
Parent terms: is a microtubule associated complex
Child terms with annotated genes: minus-end kinesin complex (1)
